EXTL3 (Homo sapiens): relations recorded in curated interaction databases

EXTL3 interacts with ADAM10 (BioGRID) [PMID 33961781]; ADCY6 (BioGRID) [PMID 33961781]; ADCY9 (BioGRID) [PMID 33961781]; ADGRE5 (IntAct/BioGRID) [PMID 28514442]; ANGPT4 (BioGRID) [PMID 33961781]; APLP2 (BioGRID) [PMID 33961781]; ATXN1 (IntAct/BioGRID) [PMID 32296183]; B3GAT3 (BioGRID) [PMID 33961781]; BRICD5 (BioGRID) [PMID 33961781]; BTNL2 (BioGRID) [PMID 33961781]; C1orf54 (BioGRID) [PMID 33961781]; CCDC85C (BioGRID) [PMID 33961781]; CD1A (BioGRID) [PMID 33961781]; CD70 (BioGRID) [PMID 33961781]; CD79B (IntAct/BioGRID) [PMID 28514442, 33961781]; CFC1 (BioGRID) [PMID 33961781]; CHRNA1 (BioGRID) [PMID 33961781]; CHRNA4 (BioGRID) [PMID 33961781]; CHRND (IntAct/BioGRID) [PMID 28514442]; CLEC12B (BioGRID) [PMID 33961781]; CLEC2B (BioGRID) [PMID 33961781]; CMAS (BioGRID) [PMID 33961781]; CRK (IntAct) [PMID 17474147]; CST9L (BioGRID) [PMID 33961781]; CXCR4 (BioGRID) [PMID 33961781].
EXTL3 interacts with DEFA6 (IntAct/BioGRID) [PMID 28514442, 33961781]; DSCR9 (IntAct) [PMID 35914814]; ECSIT (BioGRID) [PMID 33961781]; EXT1 (BioGRID) [PMID 33961781]; EXT2 (BioGRID) [PMID 33961781]; FYN (IntAct) [PMID 17474147]; GALNT1 (BioGRID) [PMID 33961781]; GLRA2 (BioGRID) [PMID 26186194]; GOLGA5 (BioGRID) [PMID 33961781]; GOLM1 (BioGRID) [PMID 33961781]; GP9 (BioGRID) [PMID 33961781]; GPR182 (BioGRID) [PMID 33961781]; GRB2 (IntAct) [PMID 17474147]; HLA-DMB (BioGRID) [PMID 33961781]; HLA-DQA1 (BioGRID) [PMID 33961781]; HTR1B (BioGRID) [PMID 33961781]; HTR2C (IntAct/BioGRID) [PMID 28514442]; HTR3A (IntAct/BioGRID) [PMID 28514442, 33961781]; IKBIP (BioGRID) [PMID 33961781]; INO80E (BioGRID) [PMID 33961781]; IPPK (IntAct/BioGRID) [PMID 28514442, 33961781]; KCNA4 (BioGRID) [PMID 33961781]; KDSR (BioGRID) [PMID 33961781]; LAMB3 (BioGRID) [PMID 33961781]; LCOR (IntAct) [PMID 35914814].
EXTL3 interacts with LDLRAD1 (BioGRID) [PMID 33961781]; LLCFC1 (BioGRID) [PMID 33961781]; LPAR1 (IntAct/BioGRID) [PMID 26186194, 28514442, 33961781]; LY86 (BioGRID) [PMID 33961781]; LYZL1 (BioGRID) [PMID 33961781]; MPPE1 (IntAct/BioGRID) [PMID 28514442, 33961781]; MSH2 (BioGRID) [PMID 33961781]; MT-ND4 (BioGRID) [PMID 33961781]; MT-ND5 (BioGRID) [PMID 33961781]; NDUFA12 (BioGRID) [PMID 33961781]; NDUFA6 (BioGRID) [PMID 33961781]; NDUFB3 (BioGRID) [PMID 33961781]; NDUFB5 (BioGRID) [PMID 33961781]; NDUFB8 (BioGRID) [PMID 33961781]; NDUFS4 (BioGRID) [PMID 33961781]; NDUFV3 (BioGRID) [PMID 33961781]; NRG1 (BioGRID) [PMID 26186194]; P2RY8 (BioGRID) [PMID 33961781]; PAEP (BioGRID) [PMID 33961781]; PDGFRA (BioGRID) [PMID 33961781]; PIK3R1 (IntAct) [PMID 17474147]; PLCG1 (IntAct) [PMID 17474147]; PLD3 (BioGRID) [PMID 35007762]; PLEKHA5 (IntAct/BioGRID) [PMID 20936779]; PODXL (BioGRID) [PMID 33961781].
EXTL3 interacts with PON2 (BioGRID) [PMID 33961781]; PPP6R2 (IntAct/BioGRID) [PMID 28514442]; PRG2 (BioGRID) [PMID 33961781]; PRKD3 (BioGRID) [PMID 33961781]; PTPN14 (IntAct) [PMID 22898364]; S1PR1 (BioGRID) [PMID 33961781]; SCARA3 (IntAct/BioGRID) [PMID 26186194, 28514442, 33961781]; SCGB2A1 (BioGRID) [PMID 33961781]; SDF2L1 (BioGRID) [PMID 33961781]; SLC1A1 (BioGRID) [PMID 33961781]; SLC22A9 (BioGRID) [PMID 33961781]; SLC39A4 (BioGRID) [PMID 26186194, 33961781]; SLC39A5 (IntAct/BioGRID) [PMID 28514442]; SLURP1 (BioGRID) [PMID 33961781]; SPPL2B (IntAct/BioGRID) [PMID 28514442, 33961781]; SRC (IntAct) [PMID 17474147]; SV2A (BioGRID) [PMID 33961781]; SV2C (IntAct/BioGRID) [PMID 28514442]; SYNE4 (BioGRID) [PMID 26186194]; SYP (BioGRID) [PMID 33961781]; TGOLN2 (BioGRID) [PMID 35696571]; THAP11 (BioGRID) [PMID 33961781]; TMEM106A (BioGRID) [PMID 33961781]; TMEM192 (BioGRID) [PMID 33961781]; TMEM259 (BioGRID) [PMID 33961781].
EXTL3 interacts with TMEM95 (BioGRID) [PMID 33961781]; TMPRSS4 (BioGRID) [PMID 34709727]; TOMM22 (BioGRID) [PMID 33961781]; TOMM40 (BioGRID) [PMID 33961781]; TOP3B (BioGRID) [PMID 35748872]; TRIM67 (BioGRID) [PMID 36215168]; TSPAN15 (BioGRID) [PMID 33961781]; UNC93B1 (IntAct/BioGRID) [PMID 30833792]; VIRMA (BioGRID) [PMID 29507755]; WBP1 (IntAct/BioGRID) [PMID 26186194, 28514442, 33961781]; XIAP (BioGRID) [PMID 12021770]; ZACN (BioGRID) [PMID 26186194].